Organism: Rattus norvegicus
Source: Rat Genome Database disease ontology annotations
Evidence codes: ISO sequence orthology

Genes annotated directly (2):
- Aldh3a1 (aldehyde dehydrogenase 3 family, member A1): ISO from CTD PMID:28038895
- Tp63 (tumor protein p63): ISO PMID:12167247

Further genes annotated to more specific terms (1):
Ifng

Disease: Corneal Injuries
Damage or trauma inflicted to the CORNEA by external means.
Identifier: DOID:9004321
Synonyms: Cornea Injuries; Cornea Injury; Corneal Damage; Corneal Damages; Corneal Injury; Corneal Scar
Parent terms: is a corneal disease; is a Eye Injuries
Child terms with annotated genes: Corneal Perforation (1)
